# Axillary pterygium

Organism: Homo sapiens
Source: Human Phenotype Ontology gene annotations

Presence of a cutaneous membrane (flap) in the armpit.

Genes with this phenotype in their diseases (13):
- ADGRG6 (adhesion G protein-coupled receptor G6): lethal congenital contracture syndrome 9 (OMIM:616503, 1/4)
- CHRNG (cholinergic receptor nicotinic gamma subunit): autosomal recessive multiple pterygium syndrome (OMIM:265000); Autosomal recessive multiple pterygium syndrome (ORPHA:2990, very frequent)
- CHUK (component of inhibitor of nuclear factor kappa B kinase complex): Bartsocas-Papas syndrome 2 (OMIM:619339, 1/1)
- EFNB1 (ephrin B1): craniofrontonasal syndrome (OMIM:304110, 1/5)
- GPC6 (glypican 6): autosomal recessive omodysplasia (OMIM:258315)
- ITGA6 (integrin subunit alpha 6): junctional epidermolysis bullosa with pyloric atresia (OMIM:226730)
- ITGB4 (integrin subunit beta 4): junctional epidermolysis bullosa with pyloric atresia (OMIM:226730)
- KCNK3 (potassium two pore domain channel subfamily K member 3): developmental delay with sleep apnea (OMIM:621402, 1/1)
- MYH3 (myosin heavy chain 3): Autosomal recessive multiple pterygium syndrome (ORPHA:2990, very frequent)
- PAX3 (paired box 3): Waardenburg syndrome type 3 (OMIM:148820, 1/2)
- PLEC (plectin): junctional epidermolysis bullosa with pyloric atresia (OMIM:226730)
- RIPK4 (receptor interacting serine/threonine kinase 4): Bartsocas-Papas syndrome 1 (OMIM:263650, 2/4)
- TAF4 (TATA-box binding protein associated factor 4): intellectual developmental disorder, autosomal dominant 73 (OMIM:620450, 1/1)

Identifier: HP:0001060
Synonyms: Axillary pterygia
Parent terms: is a Pterygium
